Organism: Sus scrofa
Source: Gene Ontology annotations
Aspect: molecular function
Evidence codes: IBA biological aspect of ancestor; IEA electronic annotation

Genes annotated directly (2):
- DMC1 (DNA meiotic recombinase 1): enables, IEA; IBA
- RAD51 (RAD51 recombinase): enables, IEA

GO term: DNA strand exchange activity
Catalysis of the identification and base-pairing of homologous sequences between single-stranded DNA and double-stranded DNA.
Identifier: GO:0000150
Synonyms: recombinase activity
Parent terms: is a catalytic activity, acting on DNA
